# hypertension, pulmonary

Organism: Homo sapiens
Source: Harmonizome dataset GAD Gene-Disease Associations
Set type: disease
Association: gene-disease associations curated from genetic association studies
Measurement: genetic association by data aggregation from genome-wide association and other genetic association studies

Genes (10):
- BMPR2 (bone morphogenetic protein receptor type 2)
- ENG (endoglin)
- SLC6A4 (solute carrier family 6 member 4)
- SMAD1 (SMAD family member 1)
- SMAD2 (SMAD family member 2)
- SMAD3 (SMAD family member 3)
- SMAD4 (SMAD family member 4)
- SMAD5 (SMAD family member 5)
- SMAD6 (SMAD family member 6)
- TGFB1 (transforming growth factor beta 1)
